Organism: Homo sapiens
Source: Harmonizome dataset Pathway Commons Protein-Protein Interactions
Set type: interacting protein
Association: protein-protein associations from low-throughput or high-throughput protein-protein interaction data
Measurement: association by data aggregation

Genes (19):
- FYN (FYN proto-oncogene, Src family tyrosine kinase)
- CTNND2 (catenin delta 2)
- CSNK2A1 (casein kinase 2 alpha 1)
- NT5E (5'-nucleotidase ecto)
- SRC (SRC proto-oncogene, non-receptor tyrosine kinase)
- EGFR (epidermal growth factor receptor)
- PPP1CA (protein phosphatase 1 catalytic subunit alpha)
- CSNK2B (casein kinase 2 beta)
- HNRNPU (heterogeneous nuclear ribonucleoprotein U)
- MARCKSL1 (MARCKS like 1)
- CTNND1 (catenin delta 1)
- RYK (receptor like tyrosine kinase)
- ERBB4 (erb-b2 receptor tyrosine kinase 4)
- DDX28 (DEAD-box helicase 28)
- FER (FER tyrosine kinase)
- PTPN1 (protein tyrosine phosphatase non-receptor type 1)
- CSNK2A2 (casein kinase 2 alpha 2)
- ERBB2 (erb-b2 receptor tyrosine kinase 2)
- ERBB3 (erb-b2 receptor tyrosine kinase 3)

Gene list: PCDH7
protocadherin 7. This gene belongs to the protocadherin gene family, a subfamily of the cadherin superfamily. The gene encodes a protein with an extracellular domain containing 7 cadherin repeats. The gene product is an integral membrane protein that is thought to function in cell-cell recognition and adhesion. Alternative splicing yields isoforms with unique cytoplasmic tails. [provided by RefSeq, Jul 2008] (NCBI Entrez Gene Database, 5099)
Link: http://www.ncbi.nlm.nih.gov/gene/5099
